Organism: Rattus norvegicus
Source: DrugCentral

Targets (6):
- Adra1a (adrenoceptor alpha 1A): pIC50 5.31; gpcr
- Adra1b (adrenoceptor alpha 1B): pIC50 5.31; gpcr
- Adra1d (adrenoceptor alpha 1D): pIC50 5.31; gpcr
- Adra2a (adrenoceptor alpha 2A): pIC50 8.04; gpcr
- Adra2b (adrenoceptor alpha 2B): pIC50 8.04; gpcr
- Adra2c (adrenoceptor alpha 2C): pIC50 8.04; gpcr

Compound: tiamenidine
